Organism: Caenorhabditis elegans
Source: WormEnrichr library GO Molecular Function GeneRIF
Set type: genes linked to the term through PubMed papers that mention both

Genes (26):
bar-1 cdk-1 cdk-2 cdk-5 cdk-8 cdk-9 cdt-1 cki-1 cki-2 cul-4 cyb-2.1 cyb-2.2 cyb-3 cye-1 daf-16 ddb-1 dpl-1 fbf-1 glr-1 gsk-3 lin-1 lin-12 lin-35 par-6 spd-2
sur-2

Gene set: cyclin-dependent protein kinase activity (GO:0097472)
